microRNA set: positive regulation of aorta morphogenesis (GO:1903849)
Species: Mus musculus
Database: miEAA, GO Annotations indirect mature

microRNAs (17):
mmu-miR-139-5p mmu-miR-146a-3p mmu-miR-146a-5p mmu-miR-146b-5p mmu-miR-150-5p mmu-miR-19b-3p mmu-miR-329-3p mmu-miR-340-5p mmu-miR-34a-3p mmu-miR-34a-5p mmu-miR-34c-5p mmu-miR-362-3p mmu-miR-380-3p mmu-miR-466f-3p mmu-miR-466i-3p mmu-miR-541-5p mmu-miR-9-5p
